Organism: Homo sapiens
Source: miEAA, miRPathDB GO Biological process mature

microRNAs (40):
- hsa-miR-101-3p
- hsa-miR-124-3p
- hsa-miR-125a-5p
- hsa-miR-126-3p
- hsa-miR-128-3p
- hsa-miR-130a-3p
- hsa-miR-132-3p
- hsa-miR-133b
- hsa-miR-135a-5p
- hsa-miR-138-5p
- hsa-miR-140-5p
- hsa-miR-143-3p
- hsa-miR-145-5p
- hsa-miR-152-3p
- hsa-miR-193a-3p
- hsa-miR-199a-3p
- hsa-miR-199a-5p
- hsa-miR-200a-3p
- hsa-miR-200b-3p
- hsa-miR-200c-3p
- hsa-miR-203a-3p
- hsa-miR-206
- hsa-miR-21-5p
- hsa-miR-22-3p
- hsa-miR-223-3p
- hsa-miR-224-5p
- hsa-miR-27a-5p
- hsa-miR-29a-3p
- hsa-miR-29b-3p
- hsa-miR-301a-5p
- hsa-miR-34a-5p
- hsa-miR-34c-5p
- hsa-miR-376c-3p
- hsa-miR-429
- hsa-miR-503-5p
- hsa-miR-518c-3p
- hsa-miR-574-3p
- hsa-miR-625-3p
- hsa-miR-6826-5p
- hsa-miR-9-3p

microRNA set: protein kinase B signaling
